Organism: Homo sapiens
Source: DGIdb

Targets (6):
- EIF4E (eukaryotic translation initiation factor 4E): NCI
- MTOR (mechanistic target of rapamycin kinase): CIViC
- PIK3CG (phosphatidylinositol-4,5-bisphosphate 3-kinase catalytic subunit gamma): NCI
- PTEN (phosphatase and tensin homolog): CIViC
- TSC1 (TSC complex subunit 1): CIViC
- TSC2 (TSC complex subunit 2): CIViC

Compound: MTOR INHIBITOR
